Lornoxicam
Homo sapiens, DSigDB

Evidence: text mining of abstracts

Genes named with it (2):
- ARSA (arylsulfatase A): PMID 23428763, 22865490, 21468614, 24665238, 24264552, 21377071
- IL6 (interleukin 6): PMID 21049628, 20701121, 21516735, 24672701, 21688658
